Organism: Homo sapiens
Source: Harmonizome dataset DGIdb Drug Targets 2026
Set type: drug
Association: protein-drug associations by data aggregation and curation
Measurement: association by data aggregation

Genes (8):
- GPR18 (G protein-coupled receptor 18)
- CNR2 (cannabinoid receptor 2)
- GPR55 (G protein-coupled receptor 55)
- NPSR1 (neuropeptide S receptor 1)
- RGS4 (regulator of G protein signaling 4)
- CYP2C9 (cytochrome P450 family 2 subfamily C member 9)
- CYP2C19 (cytochrome P450 family 2 subfamily C member 19)
- CYP2D6 (cytochrome P450 family 2 subfamily D member 6 (gene/pseudogene))

Gene set: AM251
Link: https://dgidb.org/results?searchType=drug&searchTerms=AM251
